Organism: Arabidopsis thaliana
Source: Gene Ontology annotations
Aspect: biological process
Evidence codes: IBA biological aspect of ancestor

Genes annotated directly (1):
- SCD1 (stomatal cytokinesis defective / SCD1 protein (SCD1)): involved in, IBA

GO term: regulation of Rab protein signal transduction
Any process that modulates the frequency, rate or extent of Rab protein signal transduction.
Identifier: GO:0032483
Parent terms: is a regulation of small GTPase mediated signal transduction
Regulates: regulates Rab protein signal transduction
